# autosomal recessive nonsyndromic hearing loss 4

Organism: Homo sapiens
Source: GenCC gene-disease validity submissions

Genes (2):
- SLC26A4 (solute carrier family 26 member 4): definitive (autosomal recessive, Ambry Genetics); strong (autosomal recessive, Labcorp Genetics (formerly Invitae)) PMID:223536 PMID:250614; strong (autosomal recessive, PanelApp Australia) PMID:24599119
- FOXI1 (forkhead box I1): limited (autosomal recessive, Ambry Genetics); limited (unknown, Labcorp Genetics (formerly Invitae)) PMID:250722 PMID:251296

Identifier: MONDO:0010933
